Organism: Homo sapiens
Source: Enrichr library ARCHS4 TFs Coexp
Set type: genes whose expression correlates most with the named gene across public RNA-seq samples
Resource: http://amp.pharm.mssm.edu/archs4

Genes (299):
AASDHPPT AC108868.3 AC133644.3 ACCSL ACTG1P11 ACTG1P2 ACTG1P23 ACTL6A ACTL8 ACTR10 AL022067.1 ANAPC13 ARB2BP ASNSD1 ATAD5 ATP5PBP5 BARD1 BCAT1 BMP15 BTF3L4 BTG4 C11orf40 C11orf58 C17orf75 C4orf46
C5orf34 CALM2 CBX5 CCDC138 CCDC150 CCDC27 CCNB3 CCNG1 CCNJ CCP110 CCT2 CD24P4 CENPE CEP170P1 CHD7 CHEK1 CLCN3P1 CLHC1 CMAS CNOT10 CNOT7 COX5BP6 CSTF3 CTD-2012J19.1 CXADR
DCLRE1C DDIAS DDX52 DLGAP5 DLX2 DNMT1 DNTTIP2 DUSP12 DUSP8P5 DYNC2LI1 EBLN1 EFHC1 EFNA5 EIF4A2P3 EIF4E EIF4EP2 ESCO2 ESF1 EZHIP FAM197Y2 FAM234B FAM241B FBXO3 FBXO5 FBXW11P1
FBXW12 FGF9 FGFR1OP2 FUBP1 FZD3 GABRG2 GDF9 GEMIN5 GFM2 GINS1 GLUD1P3 GNAI3 GPBP1 GPRASP2 H1-1 H1-8 HAP1 HDAC2 HELLS HMGN3 HNRNPA1 HPF1 ICE2 IGF2BP3 JKAMP
KATNBL1 KIF20B KIF23 KPNA7 LCMT1 LDHB LHFPL3 LIN9 LINC02210 LRRC40 MACROH2A2 MAD2L1 MAEL MAGED2 MAPK1IP1L MATCAP2 MBIP METAP1 MIMS1 MKRN6P MLF1 MLLT11 MMS22L MORF4L1 MORF4L2
MRPL42 MTCO1P18 MTERF1 N4BP2 NAA30 NDUFA5 NEK1 NFYB NHLRC2 NLRP13 NLRP4 NLRP5 NLRP8 NLRP9 NMT2 NPM2 NREP NUDT11 OOEP OOSP1 OR4A49P OTX2 PABPN1L PADI6 PAFAH1B2
PAIP1 PALM2AKAP2 PCDHGA8 PCMT1 PCNX4 PDE6D PGAP1 PMCHL1 POGLUT2 POLR1G PPAT PPIL4 PPIP5K2 PPP1R9A PRKRA PROSER1 PRPSAP2 PRTG PSMC1P1 PSMD10 PSMD12 PSPHP1 PTBP2 RAD1 RAMAC
RARS1 RARS2 RBBP4 RBMX RCN2 REC114 RFC3 RLF RO60 RP1-253B10.1 RP11-305B6.1 RP11-33B1.1 RP11-346M5.1 RP11-449H3.3 RP11-452J6.2 RP5-961K14.1 RPF2 RPF2P1 RPL21P23 RPL21P40 SARNP SASS6 SCMH1 SDAD1 SIKE1
SINHCAF SKA1 SKA2 SKP2 SLC16A9 SLC25A14 SLC39A10 SMARCA5 SMARCAD1 SMC3 SMN2 SOX11 SP9 SPICE1 SRP14 SRP9 SRSF10 SRSF3 SSBP2 STMN1 SUMO1 SUMO2 SUPT20H SUPT20HL2 SUV39H2
TBL1XR1 TET1 TFG THUMPD2 TIGD4 TMEM68 TMEM97 TMSB15A TPGS2 TPRXL TRAPPC11 TRIM36 TRIM59 TRIM77 TRPC4 TSPAN3 TUBA1A TUBB7P TUBB8 TUBB8B TUBB8P10 TUBB8P7 TUBB8P8 TUBBP5 TULP4
TUT4 UBA5 UBE2Q2P2 UBE2V2 UCN ULBP2 USP11 UTP6 VBP1 VDAC1P3 VDAC1P7 VEZT WEE2 WNK3 XTBD1 YWHAQ ZAR1 ZC3H15 ZC4H2 ZFAND6 ZFP14 ZIC3 ZIK1 ZNF117 ZNF133
ZNF140 ZNF141 ZNF148 ZNF215 ZNF22 ZNF251 ZNF254 ZNF292 ZNF43 ZNF454 ZNF462 ZNF512 ZNF544 ZNF626 ZNF674 ZNF714 ZNF730 ZNF738 ZNF770 ZNF8-ERVK3-1 ZNF840P ZNF891 ZP2 ZP4

Gene list: ZNF280C human tf ARCHS4 coexpression
